Disease: hydrophthalmos
Species: Xenopus tropicalis
Database: Alliance of Genome Resources disease annotations
Description: A primary congenital glaucoma characterized by early onset glaucoma in one or both eyes with elevated intraocular pressure and increased corneal diameter and has symptom early vision loss, increased corneal diameter, and increased corneal thickness. Hydrophthalmus is caused by congenital defects of the trabecular meshwork and anterior chamber angle that block aqueous outflow and raises intraocular pressure, leading to optic nerve atrophy and early vision loss.
Identifier: DOID:11212
Parent terms: is a primary congenital glaucoma; is a open-angle glaucoma; is a Infant, Newborn, Diseases; is a Eye Abnormalities
Child terms with annotated genes: buphthalmos (4)
Evidence codes: IEA electronic annotation

Associated genes (1):
- cyp1b1 (cytochrome P450 family 1 subfamily B member 1): implicated via orthology, IEA based on CYP1B1 (Hsa)

Further genes annotated to more specific terms (3):
lrp2, foxc1, tyr
